Curated Gene Ontology annotations of one organism
Evidence codes: IDA direct assay; ISS sequence or structural similarity

ATP hydrolysis activity (molecular function, GO:0016887)
- coxD (AAA+ ATPase domain-containing protein): enables, IDA PMID:23077613

glycerol kinase activity (molecular function, GO:0004370)
- glpK (Glycerol kinase): enables, ISS

glycerol metabolic process (biological process, GO:0006071)
- glpK: involved in, ISS

Organism: Afipia carboxidovorans OM5
